# brain-derived neurotrophic factor receptor activity

Organism: Xenopus tropicalis
Source: Gene Ontology annotations
Aspect: molecular function
Evidence codes: IBA biological aspect of ancestor

Combining with a brain-derived neurotrophic factor and transmitting the signal across the plasma membrane to initiate a change in cell activity.

Genes annotated directly (1):
- ntrk2 (neurotrophic receptor tyrosine kinase 2): enables, IBA

Identifier: GO:0060175
Synonyms: BDNF-activated receptor activity; brain-derived neurotrophic factor-activated receptor activity
Parent terms: is a transmembrane receptor protein tyrosine kinase activity; is a neurotrophin receptor activity
